ZBTB34 (zinc finger and BTB domain containing 34)
Homo sapiens, ChEA3 tissue library, other lower GI

Content: genes co-expressed with the factor in samples of this tissue

Co-expressed genes (300):
FEM1B RAP2A ZC3H12C PJA2 NRAS EDEM3 FBXO30 PIK3CA SEPTIN10 KIF5B BRWD3 BRAF HS2ST1 HNRNPLL UBE4A STRN LATS1 IREB2 LEMD3 NCKAP1 ZNF12 STAG2 RMND5A PTBP3 IBTK
TRAPPC8 AGFG1 SCYL2 CAPN7 TOMM70 RBM27 SERINC1 KLHL15 NEK7 AGPS LTN1 ARHGAP12 YES1 NAA30 ZBTB41 PUM2 SMAD4 TBC1D9 MAP3K2 MED13 FOXN2 RB1CC1 GNA13 ABCB10 LNPEP
SNX13 WASHC4 FBXL3 SLC35F5 UBTD2 KLHL9 DYRK1A SH3GLB1 SPAST PRKCI CPD APAF1 TMED7 TNKS2 G3BP1 CDK17 VCPIP1 ZFP62 VAPA NHLRC2 ATP7A PAFAH1B1 SLC25A46 CNOT6L ASB7
PPM1A RC3H2 NADK2 YOD1 SP1 SOS1 WDR26 BTBD1 UBE3A SMIM13 DCUN1D1 USO1 HIPK3 RRAS2 ZNF24 ZC3H11A EXOC8 OPA1 PPP4R3B USP38 NUFIP2 ITCH ROCK2 UBA6 RASA2
TMEM245 ATE1 YWHAZ ARL5B ZBTB44 SEL1L ACAP2 RLF ITPRID2 MCMBP OSBPL11 USP12 DDX3X HIPK1 PPP6R3 RAB22A NUP58 ZNF17 UBXN7 KBTBD2 DCLRE1A ADAM10 PDS5A MEGF9 G3BP2
CPNE3 ZNF654 CACNA2D1 MBTD1 PPP4R3A FHIP2A TBL1XR1 DENND11 CSDE1 SUCO WDR36 BROX DPP8 RBM12 PPP3CB AP1G1 CDV3 PDP1 DHX15 XPO4 BMPR2 GABPA BNIP2 PIK3C2A RC3H1
GRSF1 NUP50 HYCC1 AFF4 RAPGEF2 PGM2 CUL3 CANX EEIG2 ATP11B PTAR1 SLC71A1 ETNK1 YME1L1 SAMTOR UHMK1 TBCEL RNF139 FBXW2 PDCD6IP MARCHF7 KPNA4 VPS54 ERBIN ZBTB11
UBE2D3 EPC2 CCDC50 ARHGAP5 GPAM GPBP1 CHUK RIT1 UHRF2 LIN54 AKAP11 NMD3 TASOR ZFX SACM1L RANBP6 PTPN11 HECA TRAPPC11 LIN7C MSL2 ATP6V1C1 PRKACB ZNF518B BIRC2
AQR PELI2 MAP3K7 DICER1 TPP2 SLC30A7 PRKAA1 FAM20B CAND1 ZFR PANK3 USP33 AGO4 CUL2 SP3 TBC1D23 PPP1R15B KLHL28 ZZZ3 ABHD13 RASA1 FBXO11 CNOT6 SNX14 PHF10
ARPP19 ACTR3 NCOA2 MEX3C RCHY1 C9orf72 SPAG9 MTMR6 ZXDB RNF38 RAB3GAP2 LMBRD2 LAMTOR3 ARL5A FAM8A1 SMCHD1 GFPT1 TRPM7 TOPBP1 SLC30A1 CDC50A SMARCA5 PPP3R1 APPL1 WDFY1
C2CD5 KCTD9 NCOA3 BIVM-ERCC5 FBXO3 AGTPBP1 PGM3 TM9SF2 PAIP1 MKLN1 CDK8 EPS15 SNTB1 CD46 MFAP3 RAPH1 SLC35A5 LBR AFF1 IPO7 AGL DIS3 STAG1 PLOD2 PKN2
RNF217 SESN1 MAP2K4 KDM7A EXOC5 EFR3A PICALM STK38L USPL1 TENT2 COPB1 UBQLN1 PRDM10 ARRDC4 ZNF644 PRKAR1A TBK1 PGAP1 BLTP3B MED23 GPD2 MIB1 MANEA RABGGTB ARFGEF2
